Relations of Homo sapiens GJA10 in curated interaction databases, through Pathway Commons

GJA10 interacts with AFG3L2 (IntAct/BioGRID) [PMID 30021884]; ETNK1 (BioGRID) [PMID 33961781]; FBXO42 (BioGRID) [PMID 33961781]; PCAT1 (BioGRID) [PMID 31903119].